positive regulation of calcium-mediated signaling
Candidozyma auris, Gene Ontology annotations

Any process that activates or increases the frequency, rate or extent of calcium-mediated signaling.

Identifier: GO:0050850
Synonyms: positive regulation of calcium-mediated signalling; up regulation of calcium-mediated signaling; up-regulation of calcium-mediated signaling; upregulation of calcium-mediated signaling
Parent terms: is a regulation of calcium-mediated signaling; is a positive regulation of intracellular signal transduction
Regulates: positively regulates calcium-mediated signaling
Aspect: biological process
Evidence codes: IEA electronic annotation

Genes annotated directly (2):
- B9J08_000881: acts upstream of or within, IEA
- MKC1 (mitogen-activated serine/threonine-protein kinase SLT2): acts upstream of or within, IEA
